long QT syndrome 12
Homo sapiens, Alliance of Genome Resources disease annotations

A long QT syndrome that has material basis in dominant inheritance of mutation in the SNTA1 gene on chromosome 20q11.21.

Identifier: DOID:0110653
Synonyms: LQT12; SNTA1-RELATED CONDITION
Parent terms: is a autosomal dominant disease; is a long QT syndrome
Evidence codes: IAGP association of genotype and phenotype

Associated genes (1):
- SNTA1 (syntrophin alpha 1): implicated, IAGP
